anterograde synaptic vesicle transport
Drosophila melanogaster, Gene Ontology annotations

The directed movement of synaptic vesicle along axonal microtubules from the cell body to the presynapse.

Identifier: GO:0048490
Synonyms: anterograde axonal transport of synaptic vesicle
Parent terms: is a anterograde axonal transport; is a synaptic vesicle transport along microtubule
Aspect: biological process
Evidence codes: IBA biological aspect of ancestor; IEA electronic annotation; IMP mutant phenotype

Genes annotated directly (5):
- Aplip1 (APPL-interacting protein 1): involved in, IMP PMID:16332540
- Blos3 (Biogenesis of lysosome-related organelles complex 1, subunit 3): involved in, IBA
- g (garnet): involved in, IBA
- Liprin-alpha (Liprin-alpha): involved in, IMP PMID:15823543
- unc-104 (uncoordinated-104): involved in, IMP PMID:17989365; IEA
